# nephrotic syndrome type 19

Organism: Homo sapiens
Source: Alliance of Genome Resources disease annotations
Evidence codes: IAGP association of genotype and phenotype; IEA electronic annotation

A familial nephrotic syndrome that has material basis in compound heterozygous mutation in the NUP160 gene on chromosome 11p11.

Associated genes (1):
- NUP160 (nucleoporin 160): implicated via orthology, IEA based on Nup160 (Dme) | implicated, IAGP

Identifier: DOID:0080394
Synonyms: NPHS19; NUP160-related condition
Parent terms: is a autosomal recessive disease; is a familial nephrotic syndrome
